Gene group: G protein subunits alpha, group q
Species: Homo sapiens
Database: HGNC gene groups
Description: This family consists of the G protein alpha-Q subunit, which includes both G alpha-Q and G alpha-11. G alpha-Q proteins are widely expressed, toxin-insensitive proteins that couple various receptors to the effector enzyme phospholipase C (PLC), causing the release of calcium from internal stores via calcium channel activation.
Identifier: HGNC group 1427
Parent terms: subgroup of G protein subunits alpha (GNA)

Members (4):
GNA11, GNA14, GNA15, GNAQ
